Pathway: Tyrosine Hydroxylase Deficiency
Species: Homo sapiens
Database: SMPDB, Enrichment Map gene sets
Identifier: SMP0000497

Genes (3):
PNMT, DDC, TH
